# brain development

Organism: Gallus gallus
Source: Gene Ontology annotations
Aspect: biological process
Evidence codes: IBA biological aspect of ancestor; IEA electronic annotation; IEP expression pattern; IMP mutant phenotype; ISS sequence or structural similarity; TAS traceable author statement

The process whose specific outcome is the progression of the brain over time, from its formation to the mature structure. Brain development begins with patterning events in the neural tube and ends with the mature structure that is the center of thought and emotion. The brain is responsible for the coordination and control of bodily activities and the interpretation of information from the senses (sight, hearing, smell, etc.).

Genes annotated directly (8):
- FABP7 (fatty acid binding protein 7): involved in, TAS PMID:10090146
- EPHA7 (EPH receptor A7): involved in, IEA; ISS
- PTN (pleiotrophin): involved in, IEP PMID:19526365
- FGF2 (fibroblast growth factor 2): involved in, IMP PMID:16916506
- GIT1 (G protein-coupled receptor kinase interacting ArfGAP 1): involved in, IEA; IBA
- A0A8V0ZMJ5: involved in, IEA; IBA
- AGRN (agrin): involved in, IMP PMID:7852425
- SIX3 (SIX homeobox 3): involved in, ISS; IBA

Genes annotated directly: involved in, IEA (49):
- POU3F3 (POU class 3 homeobox 3)
- PROX1 (prospero homeobox 1)
- ARNT2 (aryl hydrocarbon receptor nuclear translocator 2)
- POU3F1 (POU class 3 homeobox 1)
- KCNA1 (potassium voltage-gated channel subfamily A member 1)
- PLXNB2 (plexin B2)
- NFIB (nuclear factor I B)
- SPATA5 (spermatogenesis associated 5)
- HSPG2 (heparan sulfate proteoglycan 2)
- COL4A1 (collagen type IV alpha 1 chain)
- APOD (apolipoprotein D)
- QARS (glutaminyl-tRNA synthetase)
- PPT1 (palmitoyl-protein thioesterase 1)
- SLC23A1 (solute carrier family 23 member 1)
- UFM1 (ubiquitin fold modifier 1)
- DHX37 (DEAH-box helicase 37)
- ABCB6 (ATP binding cassette subfamily B member 6)
- SOX6 (SRY-box 6)
- SLC1A1 (solute carrier family 1 member 1)
- BPTF (bromodomain PHD finger transcription factor)
- HSD17B7 (hydroxysteroid 17-beta dehydrogenase 7)
- CDK5RAP2 (CDK5 regulatory subunit associated protein 2)
- KDM4B (lysine demethylase 4B)
- TBC1D23 (TBC1 domain family member 23)
- UTP3 (UTP3, small subunit processome component homolog (S. cerevisiae))
- TUBGCP2 (tubulin gamma complex associated protein 2)
- ZIC1 (Zic family member 1)
- CLP1 (cleavage and polyadenylation factor I subunit 1)
- MACO1 (macoilin 1)
- FOXJ1 (forkhead box J1)
- MPP5 (membrane palmitoylated protein 5)
- BRINP1 (BMP/retinoic acid inducible neural specific 1)
- ROGDI (rogdi homolog)
- PCDH18 (protocadherin 18)
- POU3F4 (POU class 3 homeobox 4)
- GPR158 (G protein-coupled receptor 158)
- ANAPC7 (anaphase promoting complex subunit 7)
- EOMES (eomesodermin)
- UFC1 (ubiquitin-fold modifier conjugating enzyme 1)
- CLN5 (ceroid-lipofuscinosis, neuronal 5)
- SLC6A17 (solute carrier family 6 member 17)
- UGP2 (UDP-glucose pyrophosphorylase 2)
- MACROH2A2 (macroH2A.2 histone)
- ADGRG1 (adhesion G protein-coupled receptor G1)
- A0A3Q2U7S5
- CCDC141 (coiled-coil domain containing 141)
- PTCH1 (patched 1)
- POU3F2 (POU class 3 homeobox 2)
- CTNS (cystinosin, lysosomal cystine transporter)

Genes annotated directly: involved in, IBA (34):
- PBX4 (PBX homeobox 4)
- AMIGO3 (adhesion molecule with Ig like domain 3)
- NIPBLZ (NIPBL cohesin loading factor Z)
- SOX3 (SRY-box 3)
- SOX2 (SRY-box 2)
- SOX1 (SRY-box 1)
- AMIGO2 (adhesion molecule with Ig like domain 2)
- SOX11 (SRY-box 11)
- NRG1 (neuregulin 1)
- CDK5R1 (cyclin dependent kinase 5 regulatory subunit 1)
- MEIS2 (Meis homeobox 2)
- A0A8V0ZUU8
- A0A8V0X2U4
- SOX14 (SRY-box 14)
- A0A8V0XY91
- DISC1 (disrupted in schizophrenia 1)
- PAX6 (paired box 6)
- LOC112532885 (ventral anterior homeobox 2-like)
- RTN1 (reticulon 1)
- CNTN2 (contactin 2)
- CDK5R2 (cyclin dependent kinase 5 regulatory subunit 2)
- NIPBL (NIPBL cohesin loading factor)
- CXCR4 (C-X-C motif chemokine receptor 4)
- VAX1 (ventral anterior homeobox 1)
- SOX12 (SRY-box 12)
- AATK (apoptosis associated tyrosine kinase)
- MEIS1 (Meis homeobox 1)
- GSX1 (GS homeobox 1)
- A0A8V0XXN4
- NRCAM (neuronal cell adhesion molecule)
- CNTN1 (contactin 1)
- A0A8V0YYM3
- SOX21 (SRY-box 21)
- GRHL2 (grainyhead like transcription factor 2)

Genes annotated directly: involved in, IBA; IEA (5):
ATXN1, ZNF335, DSCAML1, ATXN1L, LOC107050335

Genes annotated directly: involved in, ISS (4):
RELN, BSX, RAB18, EFNA5

Further genes annotated to more specific terms (119):
VPS51, LAMB1, SMC4, NAV2, CCDC85C, LOC107049953, TRNP1, AKIRIN2, LOC101748577, SUN2, NRP1, NPY, SALL1, LRRK2, WLS, NRP2, PTF1A, PRDM13, HOOK3, HESX1, PLXNA4, NCAPG2, CEND1, CHD5, ZMIZ1,
DIXDC1, ROBO1, C21orf91, SLC6A4, FOXB1, METTL14, CSF1R, AGTPBP1, NEUROD2, BLOC1S6, EURL, SEMA3E, ZIC3, SRGAP2, FEZF2, KIF14, INHBA, DCT, SCT, DRAXIN, SUN1, LMX1A, SEZ6L, ARL13B, GRID2,
BMP5, FZD4, AKNA, SALL4, CTNNB1, LOC107056377, LRP6, EN1, BTBD3, ASCL1, NR3C1, PAFAH1B1, OTX1, FOXP2, RARA, WNT7B, WNT9B, FAT4, BMP7, NEUROG2, FAIM2, SLIT2, PHACTR1, NARS, SMO,
DLL1, LHX6, TBR1, ZNF365, FEZF1, BLOC1S2, PHOX2B, DAB2IP, RAPGEF2, WNT2, RAC1, HTR6, UQCRQ, TTBK2, AQP1, CD3E, WHRN, EPHA5, CTNNA2, FGF13, OPHN1, NTRK2, LHX8, TOX, ERBB4,
HSPA5, CNTNAP2, CBLN1, KCNE1, P79775, SHH, SALL3, ATF2, PCM1, FYN, CENPF, NEUROD1, NOG, LHX1, EFHC1, A0A8V0ZEX7, KDM2B, PLCB1, SIN3A

Identifier: GO:0007420
Parent terms: is a animal organ development; part of central nervous system development; part of head development
Child terms with annotated genes: ventricular system development (4); trigeminal sensory nucleus development (1); forebrain development (93); midbrain development (11); hindbrain development (41); midbrain-hindbrain boundary development (1); brain morphogenesis (5)
